# increased rate of copulation

Organism: Drosophila melanogaster
Source: FlyBase phenotype annotations (phenotypic class, or the anatomical structure affected)
Aspect: phenotypic class

Phenotype that is an increase in any kind of rate (e.g. speed, frequency) of copulation (GO:0007620). 'copulation' is defined as: 'The act of sexual union between male and female, involving the transfer of sperm.'.

Genes whose perturbation gives this phenotype (1):
- Ptth (Prothoracicotropic hormone): Ptth<Δ.R> (female) PMID:39240259

Identifier: FBcv:0007543
Parent terms: is a abnormal copulation; is a increased rate of mating behavior
